# bronchus

Organism: Homo sapiens
Source: TISSUES (Jensen lab), knowledge channel; confidence from 1 to 5
Aspect: BrendaTissueOBO

Either of the two primary divisions of the trachea that lead respectively into the right and the left lung.

Genes annotated directly (2):
- GADD45A (growth arrest and DNA damage inducible alpha): confidence 4, UniProtKB-RC
- SPMIP6 (sperm microtubule inner protein 6): confidence 4, UniProtKB-RC

Identifier: BTO:0001340
Parent terms: part of bronchoalveolar system
Child terms with annotated genes: bronchiole (1)
